Organism: Homo sapiens
Source: Probes & Drugs

Targets (7):
- CHRM1 (cholinergic receptor muscarinic 1): biochemical pActivity 5.08
- KDR (kinase insert domain receptor): cellular pActivity 5.46
- TNIK (TRAF2 and NCK interacting kinase): inhibitor; biochemical pActivity 7.94; cellular pActivity 7.38
- LCK (LCK proto-oncogene, Src family tyrosine kinase): biochemical pActivity 6.51
- CYP3A4 (cytochrome P450 family 3 subfamily A member 4): biochemical pActivity 4.5
- MAP4K4 (mitogen-activated protein kinase kinase kinase kinase 4): biochemical pActivity 7.18
- CYP2C19 (cytochrome P450 family 2 subfamily C member 19): biochemical pActivity 4.53

Compound: rentosertib
